Gene set: mast cell degranulation
Species: Homo sapiens
Database: Harmonizome dataset GO Biological Process Annotations 2025
Description: The regulated exocytosis of secretory granules containing preformed mediators such as histamine, serotonin, and neutral proteases by a mast cell. (Gene Ontology, GO_0043303)
Link: http://amigo.geneontology.org/amigo/term/GO:0043303
Set type: biological process
Association: gene-biological process associations from curated gene annotations
Measurement: association by literature curation

Genes (11):
CHGA, CLSTN1, FCER1A, GPR15LG, KIT, MILR1, MRGPRX2, NR4A3, PIK3CG, S100A13, UCMA
